Organism: Bos taurus
Source: Gene Ontology annotations
Aspect: cellular component
Evidence codes: IEA electronic annotation

Genes annotated directly (2):
- LAMA1 (laminin subunit alpha 1): part of, IEA
- LAMB2 (laminin, beta 2 (laminin S)): part of, IEA

GO term: laminin-121 trimer
A laminin complex composed of alpha1, beta2 and gamma1 polypeptide chains.
Identifier: GO:0005608
Synonyms: laminin-121 complex; laminin-3 complex
Parent terms: is a laminin trimer
